Organism: Homo sapiens
Source: Probes & Drugs

Targets (4):
- PPO2: biochemical pActivity 6.6
- PPO3: biochemical pActivity 6.6
- PPO1: biochemical pActivity 6.6
- PPO4: biochemical pActivity 6.6

Compound: Semilicoisoflavone B
